Organism: Danio rerio
Source: Gene Ontology annotations
Aspect: biological process
Evidence codes: IGI genetic interaction; IMP mutant phenotype

Genes annotated directly (7):
- mafba (MAF bZIP transcription factor Ba): acts upstream of or within, IGI with ZFIN:ZDB-GENO-221220-3 PMID:35245286; IGI with ZFIN:ZDB-GENO-221220-4 PMID:35245286
- rpgrb (retinitis pigmentosa GTPase regulator b): acts upstream of or within, IGI with ZFIN:ZDB-MRPHLNO-100326-1, ZFIN:ZDB-MRPHLNO-131126-3 PMID:24043777; IMP PMID:24043777
- rpgrip1 (RPGR interacting protein 1): acts upstream of or within, IMP PMID:29203866
- sigmar1 (sigma receptor chaperone 1): acts upstream of or within, IMP PMID:34681705
- tbx2b (T-box transcription factor 2b): acts upstream of or within, IMP PMID:15755805
- toporsa (topoisomerase I binding, arginine/serine-rich a): involved in, IMP PMID:21159800
- ush2a (Usher syndrome 2A (autosomal recessive, mild)): acts upstream of or within, IMP PMID:31998945

GO term: retinal rod cell development
Development of a rod cell, one of the sensory cells in the eye that reacts to the presence of light. Rod cells contain the photopigment rhodopsin or porphyropsin and are responsible for vision in dim light.
Identifier: GO:0046548
Parent terms: is a eye photoreceptor cell development; part of retinal rod cell differentiation
